Organism: Homo sapiens
Source: Harmonizome dataset GeneSigDB Published Gene Signatures
Set type: PubMedID
Association: gene-PubMedID associations by PubMedID of publication reporting gene signature
Measurement: association by data aggregation

Genes (18):
- DDX18 (DEAD-box helicase 18)
- RXYLT1 (ribitol xylosyltransferase 1)
- BCL2A1 (BCL2 related protein A1)
- CTSS (cathepsin S)
- HBB (hemoglobin subunit beta)
- ID2 (inhibitor of DNA binding 2)
- BRIX1 (biogenesis of ribosomes BRX1)
- PTPRC (protein tyrosine phosphatase receptor type C)
- LARS1 (leucyl-tRNA synthetase 1)
- SYNPO2 (synaptopodin 2)
- RTP4 (receptor transporter protein 4)
- E2F3 (E2F transcription factor 3)
- RRM2B (ribonucleotide reductase regulatory TP53 inducible subunit M2B)
- OMA1 (OMA1 zinc metallopeptidase)
- HIF1A (hypoxia inducible factor 1 subunit alpha)
- GPBP1L1 (GC-rich promoter binding protein 1 like 1)
- CEPT1 (choline/ethanolamine phosphotransferase 1)
- IGF1R (insulin like growth factor 1 receptor)

Set: 15985526-Table2
Study: PMID:15985526
Link: http://genesigdb.org/genesigdb/signaturedetail.jsp?signatureId=15985526-Table2
